# regulation of mitochondrial gene expression

Organism: Homo sapiens
Source: Harmonizome dataset GO Biological Process Annotations 2023
Set type: biological process
Association: gene-biological process associations from curated gene annotations
Measurement: association by literature curation

Genes (9):
MTRES1, NSUN3, MTG2, METTL4, TSFM, MTG1, SHMT2, LRPPRC, ALKBH1

Link: http://amigo.geneontology.org/amigo/term/GO_0062125
